microRNA set: Gas5
Species: Mus musculus
Database: miEAA, NPInter mature

microRNAs (15):
- mmu-miR-742-3p
- mmu-miR-135b-5p
- mmu-miR-188-3p
- mmu-miR-532-3p
- mmu-miR-592-5p
- mmu-miR-10a-5p
- mmu-miR-205-5p
- mmu-miR-374b-3p
- mmu-miR-16-1-3p
- mmu-miR-196a-5p
- mmu-miR-878-3p
- mmu-miR-375-3p
- mmu-miR-669b-5p
- mmu-miR-135a-5p
- mmu-miR-196b-5p
